Organism: Homo sapiens
Source: Harmonizome dataset HMDB Metabolites of Enzymes
Set type: metabolite
Association: protein-metabolite associations by manual literature curation
Measurement: association by literature curation

Genes (34):
- APOA1 (apolipoprotein A1)
- APOA4 (apolipoprotein A4)
- APOA5 (apolipoprotein A5)
- APOB (apolipoprotein B)
- APOC3 (apolipoprotein C3)
- APOE (apolipoprotein E)
- CD36 (CD36 molecule (CD36 blood group))
- CEL (carboxyl ester lipase)
- CES1 (carboxylesterase 1)
- CETP (cholesteryl ester transfer protein)
- CPT1A (carnitine palmitoyltransferase 1A)
- CPT1B (carnitine palmitoyltransferase 1B)
- CPT2 (carnitine palmitoyltransferase 2)
- DGAT1 (diacylglycerol O-acyltransferase 1)
- DGAT2 (diacylglycerol O-acyltransferase 2)
- LIPA (lipase A, lysosomal acid type)
- LIPC (lipase C, hepatic type)
- LIPE (lipase E, hormone sensitive type)
- LIPF (lipase F, gastric type)
- LIPG (lipase G, endothelial type)
- LPL (lipoprotein lipase)
- MGLL (monoglyceride lipase)
- MOGAT1 (monoacylglycerol O-acyltransferase 1)
- MOGAT2 (monoacylglycerol O-acyltransferase 2)
- MOGAT3 (monoacylglycerol O-acyltransferase 3)
- MTTP (microsomal triglyceride transfer protein)
- P4HB (prolyl 4-hydroxylase subunit beta)
- PLB1 (phospholipase B1)
- PNLIP (pancreatic lipase)
- PNLIPRP1 (pancreatic lipase related protein 1)
- PNLIPRP2 (pancreatic lipase related protein 2 (gene/pseudogene))
- PNPLA3 (patatin like domain 3, 1-acylglycerol-3-phosphate O-acyltransferase)
- PNPLA4 (patatin like domain 4, phospholipase and triacylglycerol lipase)
- SLC27A1 (solute carrier family 27 member 1)

Gene list: TG(24:1(15Z)/20:1(11Z)/22:5(4Z,7Z,10Z,13Z,16Z))
Link: http://www.hmdb.ca/metabolites/HMDB52101
